Compound: PD218034
Species: Homo sapiens
Database: Probes & Drugs

Targets (12):
- AMPC: biochemical pActivity 5.5
- ALDH1A1 (aldehyde dehydrogenase 1 family member A1): biochemical pActivity 4.9
- USP2 (ubiquitin specific peptidase 2): biochemical pActivity 5.06
- ERVW-4 (endogenous retrovirus group W member 4): biochemical pActivity 4.85
- REP: biochemical pActivity 5.61
- FFP: biochemical pActivity 4.6
- HPGD (15-hydroxyprostaglandin dehydrogenase): biochemical pActivity 4.5
- KDM4E (lysine demethylase 4E): biochemical pActivity 4.6
- FBXO3 (F-box protein 3): biochemical pActivity 4.8
- TGR: biochemical pActivity 4.9
- HSD17B10 (hydroxysteroid 17-beta dehydrogenase 10): biochemical pActivity 5.05
- MAPT (microtubule associated protein tau): biochemical pActivity 4.75
